Frontal_lobe (part 2 of 4)
Homo sapiens, Enrichr library Jensen TISSUES

Set type: genes or proteins expressed in a tissue or cell type
Resource: http://tissues.jensenlab.org/

Genes, continued:
CCDC30 CBY1 PRKCZ TACC2 SH3KBP1 CCDC9 MAN2C1 ZCCHC14 ANO4 VRK1 TBC1D15 PIP4K2C STMN3 CTNNA1 MAP3K21 LLGL1 IKBKB CREB5 LGI3 H3C1 APPL1 TPP1 SMG5 DVL1 DDX54
RIC8B HEG1 NSDHL C9orf40 DNAJC27 ARHGAP30 RRM1 MYOZ1 LETM1 GALNS DPYSL2 ALDOB CELF4 PLAA SLC25A38 CNOT9 JAG2 SYT13 RORA LRRC4B POTEM MAZ MYLK4 ARSJ NUDT1
SNX32 CAMLG TPRKB PAK6 RLIM ABHD6 SHPRH CREBRF GLT8D2 CARD9 ARMC9 CAV3 SLC41A1 HAGH COA7 TMEM163 SPRING1 H2BC9 LRRTM2 UBE2E1 JUNB PFKM SLC25A28 RANGAP1 PARN
MT-CYB ZNF519 TMEM214 MYL12B ZFP90 MAML2 FBN2 C18orf32 SOS1 DTX1 RASGEF1A OLFML3 SPPL3 ATP5IF1 TRIM32 TTL ZMYM5 CHST15 TMEM232 MSH6 FUBP1 FAM135A SCN2A ABCB9 MACF1
REEP5 PTGDS ZNF384 KLF12 HSD17B10 RPS6KL1 TM9SF3 RASA2 ZNHIT1 SLC16A7 TMEM63B ALDOA EIF3H PPP2R2C ABCB4 EPN1 CDC37 MFAP3 SLC9A8 MICOS13 YWHAE SLC25A20 PIP4P1 CLDN5 MAMDC4
ARID4A NR2E1 RACK1 VPS50 LTA4H SLC71A3P KANK1 POU2F1 CARF ARL17B CAPS PRKCI SLC30A3 LOC728763 NOMO2 USP16 POLR2H EVI2A STX4 NR4A2 BTG2 TRIM11 ANKRD13D SEPTIN10 LARP1B
ECE2 CCN3 SNHG32 CPM RASGEF1C ADCY3 ATP6AP2 OSBPL8 ROMO1 TRIP13 GANAB KLF7 PARP12 FBXO9 FBXO3 NCK1 DIP2C TADA3 TRPV2 GIMAP7 SPARCL1 MRPL13 ZNF75A C6orf120 ADAMTS13
LMTK3 MRM1 GAS7 IL17REL TTYH2 AGO2 GJA1 UNC13B ZNF782 ACSS1 FBLN7 SLC39A3 POLM RNF170 RARA FGA BLVRB TUBGCP2 EMC3 PRPF40A SNU13 PFN2 EMC4 PLLP GSTM4
RNF123 PKLR TM2D2 KRT33B RPL13 MRPL48 GRID1 PISD ERO1B MLKL XPO5 NUP58 MTHFD2 COX11 ATP6V1C1 SENP5 ABI3 TG KRTAP2-2 MOB4 MRPS17 ZNF511 TAMM41 CYP2E1 DYNLT1
EXOC3 CARD19 ELOVL7 DNAH3 UCP2 ZFTRAF1 AKTIP TNFRSF25 PRMT6 DDX19B VWA5A ALDH3A1 DPH1 TPM4 ARFGEF2 HCK DBF4B AGFG1 PIANP PHLDA2 RIT2 SNIP1 ZDHHC13 GJB1 DIAPH1
LAYN MUL1 FASTKD1 MPDU1 SSNA1 GRK5 SDK2 GLI3 UBA5 RPF2 E7ENX8 EDRF1 PNMA2 TRAP1 HIPK4 UBN1 GRIK2 NSMCE1 PIAS1 HPCAL1 SCN8A NDUFB9 EI24 ZFP30 C19orf44
PHKG2 GRM4 KANK2 EXTL3 KLHL12 SYNGR1 DYNC2I1 NFYC TSPAN14 VSTM2B MTFMT STEAP3 PHYKPL TAOK3 ABHD13 COQ3 ELK1 IGSF10 PLEKHA7 SRSF3 LIG1 ZNF451 ERICH6B APLNR H4C5
GLRX2 PGAP1 BEX2 ZCCHC17 C1orf50 RNF7 SPG7 ECH1 PDIA4 PCYT1B GPT2 GDPD1 VSIR PSME3IP1 GNAT2 SLC15A2 KRT16 GATA4 CCDC158 HAPLN1 ZNF669 RNF41 MC5R MMACHC CNN1
RPS4Y1 SYN3 FAM149B1 AP1B1 ARHGAP31 HP1BP3 CLEC4F PFN1 ZNF618 DBN1 PIK3CD-AS1 TBCEL F8A1 ZNF275 DPM3 OTUD3 ELAPOR1 SPNS3 H3-4 NIBAN2 TIMM50 TAMALIN STN1 GFOD1 ZNF513
ARMCX5 ARF3 OR1K1 ACR NEUROD6 BOLA3 PRP4K EPM2A MRPS18C CHRAC1 HAGHL DTD2 ALDH1L1 PCCB CGB3 WDR31 AIFM3 MRS2 CENPN DTNB SAMD4B BLK BCOR ASNSD1 LRRC8A
TSLIG3B SPIN1 NT5C2 S100A9 GSPT1 ELANE PRICKLE3 ROS1 CLGN ATP6V1A ZNF404 SLIT1 CCM2 ASS1 TTC39A GTF2H2C HYI LMBRD1 ADGRB3 SPRED2 CLPS SERINC5 CFAP43 ECE1 CBR3
PEAK1 MPP7 MRPS28 VWA3A ARPIN TERF1 SMG9 RELL2 UBASH3B ACSL6 ZNF444 RAP1GAP2 HMGN1 FAM184A CTC1 KIF1B MOG ELMO1 TSC2 ANP32A SCD TMEM245 SHTN1 WSCD2 DDX4
STAM2 MAS1 HPS1 PIGF SPINDOC STAT5A NAA20 ACBD3 PAIP2B BCAS1 NRP2 MMAA SLC25A44 ANGEL2 OR1M1 MRPL38 TMC7 KRT79 CAV2 RTL8B MAPKAP1 SANBR CLEC2D CSNK1E BTBD1
DYNLT3 PTPN9 SLC1A2 WNK4 PP2D1 HGS SNRNP40 GGT5 ABHD17C PTOV1 SPTSSA ZNF354A SPIDR DTD1 YARS1 ERLEC1 SOX2 PTBP1 COL4A6 TNFSF13B TMEM258 EFEMP1 AMOT NUDT19 TRIM74
UTRN IDH3G ERLIN2 PDCD4 NDP DPP9 COPS8 UBE2N HMG20B RIPK1 SMPD2 PPP1R14C TCTA GRIN2D CADM4 TPTE2 PDE4C BRWD3 DAPK1 RBM48 CLDN11 ZNF138 ARHGEF11 GAR1 H4C2
ST6GAL1 EEF1B2 SEPTIN1 ZDHHC22 PUS7L ITIH1 SLC13A3 RELCH LY6G5B PIGO MIDN PNMA6A SRPK3 ZNF570 EIF4A3 SCPEP1 KCTD4 CPNE2 ACD PET100 CRBN GTF2I ACAT2 SOX8 WAC
ABCA6 ERH GLE1 MESP2 SUMO3 NME3 CELA3A CAMKV FNTA MYCN CBFA2T2 BUD13 MED17 TAPT1 CRHBP SLC39A6 PIGK MOGS ZNF512 SLC24A2 DENND1A UBXN2A HECTD4 ITGAV C8orf58
ANKRD9 TSPAN5 RAD50 CRIP2 HTR2A KIFBP ACSM5 IL13RA1 ZNF732 CACNA2D3 ITCH CFHR3 DNA2 AJAP1 PSMC2 RBM5 CYC1 SYCP2 USP2 PCDH1 ZNF2 DCLRE1B NDUFB1 PMM2 ACP2
LGI4 CHAF1A HAO2 BBC3 ARMC2 DCBLD1 CNR1 PER3 ZNF532 RTL8C NKX2-2 LDLR CTNNA3 SKIC8 CA5B NUP42 ADGRG1 ELOB FER CRYZ CERS1 BBS7 NRIP3 ZNRF3 DENND2A
CDK12 GLS ADGRA3 KCNAB3 DCD MPST ZC3H3 MYL2 JTB ALX4 HIVEP1 DRAM2 SYT12 ERMN SLC16A6 SUPT4H1 IMPA1 FADD CPEB2 CX3CR1 MICU3 MECR MCUR1 FAM217B CKMT2
TFRC MINK1 DNAJA2 CEP20 CAVIN3 ECI1 RSL24D1 PCYOX1L CALHM1 MYEF2 RPS29 IL18BP FAM50B GLYR1 AFAP1L2 POLR2L HSD11B1 PBX1 FUCA2 RHCE RPAP1 UBE2I TBC1D23 RUSF1 Q9H3C3
MELK PRSS45P PLAG1 CLK1 SLC60A1 ZC3H18 SCP2 GRIK1 CNTF SMG1 NUP54 SHFL OGT ZNF436 FBXL20 NOP53 C1D CDH22 CCDC7 MIIP CDK10 POTEG ADGRF3 VAMP4 SLC13A5
FCGBP ABTB1 FAM91A1 DHTKD1 PRKX SEC16A HOXB6 HSP90B1 PDK1 GATD1 NCDN SRGAP3 OR5K2 TRUB1 SPATA13 SNRPN PELI1 IQCJ SPATA20 HCN1 SLC12A2 TXNDC16 GPNMB DERL2 NFYB
B4GALNT2 RAD54L2 DHODH POGLUT1 GRWD1 SLC9D1 TPRG1L UQCC3 BRD10 RBP3 HMGXB4 PIK3R3 A1BG ZNF428 CCS MCRIP2 C12orf57 GK ZFP36L1 RABGGTA TIA1 ITGB4 KRAS DDX25 RPP38-DT
NECTIN3 SLC36A1 HMGXB3 KRT13 SCN9A HUS1 ZNF461 FNBP1 METTL4 HNRNPUL1 HIBCH FNDC5 THTPA FUNDC2 SERPINF1 CEP43 VPS39 ZNF385A RPL31 PPARD RNF126 DNAJB8 ELAPOR2 LARGE1 VAMP5
CPOX GUCY1A2 CRAT HIF1A SEMA4B WDR26 RAD23A PRG2 PEX19 PDP2 PZP HELZ PAQR7 PTCH1 STAG3 CES4A POP7 CPSF3 ERAP1 ZCCHC3 WFS1 ZNF37A RASGRF1 SLAIN1 ENTPD7
DDX31 PSG9 SAP130 PALM3 SPDYE3 PCDHB7 SWSAP1 SLIT3 CDH8 ADD3 CLU TPD52L2 NAV3 NCF4 HSPE1 HTATIP2 CNNM4 POTEI ALDH3A2 TBC1D10B RPA3 LIMK1 SMURF1 PRTG CIITA
ZNF48 PIK3R2 LARP4B TRAF2 SNAP25 ENY2 ATAD1 POLR2F KRT222 VWA7 TFEB PDP1 MYO1G SSH1 DBI QSER1 ZMIZ2 KCNB2 DAP3 ADGRB2 ACTR6 BGLAP GAA CDH7 STARD13
CDK11A RTL8A FAAP20 NUP133 SFMBT2 CYP20A1 GABRA3 RBL2 C3 GFPT1 SYN1 RBBP9 PLXNA3 LOC100653515 SNW1 RNMT TTN NAA35 NSUN4 NR3C1 LDHC SCRN2 MAP2K6 EPB42 POM121C
MNT SLC39A12 TMEM266 ENOX2 MRPL33 PGM1 SCARB1 LIMS1 RAB6B KIF4B PDZD11 PRMT8 USP10 TAS2R39 FOXC2 CD4 TBCK POGLUT2 EPHA5 GNB1 CCSAP CRTAC1 TCEAL4 VPS37C KNL1
CSRP1 HS3ST2 C11orf58 UFM1 ACAA1 CLPTM1L IFT56 SPART PPM1J DYSF GPBP1 ZNF22 RNF138 RARG WIPF1 TSNAX SOWAHA ATAD3C KCNJ4 TBL2 IPO8 UFC1 ENGASE RGS9 ZNF571
HRAS NTMT1 IFNB1 GOLGA8J CEP97 FBL ARHGAP22 PKN1 PAM16 HINT1 SEC23IP KIAA2013 UGT8 IFNGR1 ZSCAN18 AGAP3 TMEM51 H4C15 SNX17 RPS6KA6 ZBTB21 YIPF4 RABL2A PRSS54 RIMOC1
HBD SHC1 PHLPP1 CMKLR2 RRM2 SEC24A SERINC1 CLUH ANKRD20A1 SMIM29 ZNF230 INTS2 NUTM2F RMND5B MAPRE2 LUC7L3 SMC4 CAVIN1 ZNF574 CARMIL2 ZNF41 GABPB2 GPR19 PALM IRF1
ATAD3A ATR COX16 ATPAF2 COPS2 GATAD1 NTHL1 DTYMK BICD2 CHST4 FGF8 YIPF2 C1orf21 MRPL55 H1-4 RNF141 ADGRL3 CORO2A TMEM126B ZNF566 UBE2Z GNL1 MTHFS SETD1A CFAP251
NOP2 SMG8 HLA-DPB1 KHSRP CTDNEP1 TRPV5 SPDL1 LRP8 ACSL1 MYO1E ABHD10 FBXO25 RASSF3 EXOC2 C1QA ARHGEF17 MRPS14 SYNGR3 PTPRR USP38 RBM3 MRFAP1 TNC SYTL4 GNG5B
BEX1 ATRN EDF1 LAMB2 LPCAT2 RGCC MYO5B ZNF66 BHLHE23 LDHAL6B GORASP1 PER1 TRIM26 ATOSA BTK KDR TMED5 GOLGB1 PRKCQ AGAP4 SLC18B1 BCAN RAB10 ACHE MRPL49
PITHD1 CDR2 PRR4 CRP AGPAT1 STK36 CLIP2 RBM7 LRRFIP2 GPR63 HMGCS1 SAFB2 C1QL3 SPPL2A MT1G ITM2B PTPN14 COMMD5 GPATCH1 BRAT1 RTKN DPH7 IDH1 MYO3A DPF2
MAP2 DDX23 LIN9 PTRHD1 DNAH12 VDAC3 PIK3C2A EXOC3L2 RPL14 CBFA2T3 MMAB ELOVL1 GATAD2A CHRM3 DDB1 DGKD NT5DC3 VPS41 CTSL CRNKL1 ZNF681 DPP7 ZNF134 LIX1L C2orf15
GABBR2 RGMB CTRB1 FXR1 TAF7 LARP4 LHFPL6 S100A16 FTH1 GGNBP2 FOXRED2 FAM174C IRF2BP1 S1PR5 FOXG1 IFFO1 SOCS5 RNF111 KIF2C CLIP1 REEP6 CCDC93 ANOS1 TRIM33 ZNF496
NETO1 SLC41A2 NFASC CCDC120 FNDC3A APOA2 FKBP3 GINM1 SLC2A13 TMSB4X RPS24 BCL3 FUZ SNAI3 FRMD5 DLG1 DSC2 SLC7A6 OGDHL PABPC5 COMMD2 CUTC SNX11 GPR37 GABRG3
EIF1AY SGK1 SNRNP200 PDXK STARD3 PIK3C2B GNA15 ABHD17B ATP6V1C2 GPATCH2 CAMK4 LAMA4 CHST1 ACRV1 PACS2 RMND5A ECI2 TMEM106C HNRNPCL1 HOXC13 TRAPPC2L BRAF RAB27B FUT8 SLC34A3
LYNX1 KCTD8 THEM6 BRIX1 PBX2 TOP1MT ELAC1 TARS3 IMMT UNC5D HNRNPA3 TRIM23 ZNF585B RILPL1 FUT1 BMPR2 HMGN3 ALDH1A2 ATP13A4 PHF24 SLC67A2 IP6K1 UPF1 FRRS1L BCAP31
SNX33 NCOA5 ANKRD62 ASPSCR1 NDUFAF5 SLC1A6 UBB PPIP5K1 RASGRP1 MBOAT7 TMEM87A USO1 WASF2 TBC1D9 ERP29 MTX2 PRAG1 CRYAB DDX27 EIF5A2 SLC2A5 RAB12 RTN4RL1 ZNF12 SUMO1
MFAP1 MAGOH RRN3 DECR1 SPAG9 MMD KCTD3 ITGAM CDK17 MAP3K11 SIRPB1 R3HCC1 METTL9 ISYNA1 WSB1 ITPKC URB2 PPID CES2 EXOSC9 MASP2 SNRK KLHL30 ANKRD30BL DNAJC19
CAD ARMCX4 H3C3 NAT14 ATP5F1B DARS2 HSPB1 HERPUD2 PLEKHO1 FBRS LOC101060440 DEFA1B NSG2 RHBDD3 EMC7 BBS10 DOHH NAIP CREB1 ALDH1A1 ERBB3 MAMLD1 PSMB8 RBM12B-AS1 MYH11
MSRA PPP2R2B ARAP2 L3MBTL3 ARHGAP32 ALG6 APOBR SPTLC2 DNAJC6 ALOX5AP PQBP1 ARNT2 SEMA4G PTS MKRN3 SFXN4 CDC45 UBP1 SGSM1 EPHA8 ULBP1 C2orf69 TUT4 OPHN1 RNF31
EXT1 TET1 ZNF169 KLF4 CCDC181 AMPH SPCS2 CTPS2 GOLPH3 FCHSD2 AMBRA1 CACNA1H AVIL RBP4 FIP1L1 TBC1D31 ITGB2 PRR30 CFAP418 DYNLRB1 SOD1 MRPS22 RAN ATOH7 CLIC5
ZNF678 ALKBH3 RUFY2 ENDOG DTNBP1 H2BC1 EXT2 LONRF1 SRSF11 ZNF83 DNAJC16 RNF5 ACSF2 MYH7 LGR5 KEAP1 SDHC GMPPB FBXW4 NICN1 ICAM3 FBXO28 MCU LAP3 PNPLA6
ZNF354B KRT6A CARTPT RASGRF2 SCRN1 PTPRB ATOX1 LRRC73 HIP1R CDRT4 GNAI2 FAM3C GRAMD1A CDC27 SUSD2 RPL23A MBD6 H2AC21 GPR155 KCNH7 AK3 ATG4B TMEM147 KRT15 MGP
PHF12 FEM1C ENTREP3 TSPOAP1 NDUFB7 BLVRA LPGAT1 FAF2 EFTUD2 SCN1A SERPINB8 MGMT BTG1 PIGN TYROBP ARG2 LYRM7 PSMD14 TLE6 PBX3 GK2 SCAMP2 ZNF43 SRPRB NSF
ZNF484 IGSF8 POLR2E KCNJ16 NCOA7 PCDHAC2 UNC119B SLC39A1 ARGLU1 AGO3 ZDHHC8 MBD4 IFT172 GPD2 CHD6 ZSWIM6 ARSD RAB15 ZNF846 MAPK13 CYB5B SCYL1 ZNF326 PNMA8A DCTN5
SLC29A2 ZNF721 POLR3H SLC6A1 UNC80 SH3BP4 URI1 FZD3 UBE2E2 KIRREL3 RPIA ARL4A TMPPE HDAC10 DLAT INHBA ACSM6 APBB2 CDC37L1 RHNO1 CDK16 KLF9 GGPS1 H2AC15 MYADM
PGRMC1 HABP4 TSR1 CBR4 PEX14 NXF2 GABARAPL3 FKBP10 CACHD1 PAFAH1B2 RPL3 SH3GLB1 TADA2B LRP10 SCAF1 ATG4D EFS GPR3 MZT2B CCNL2 ABCB7 CENPK NFKB1 SRP14 ABHD5
PEX11B UQCC2 ISG20L2 ROCK1 GNG5 H1-8 RAB5B OSGIN2 SLC30A5 RDH11 ELOVL4 H3C14 CPPED1 TRAPPC6B AADAT GABARAPL2 ZNHIT3 PCDH19 IGHV3OR16-10 TFG PHYHIP ZNF790 TMEM138 CALCOCO1 NACC1
SAT2 ARMC7 UGGT1 ZMIZ1 PPIL4 ADRA1A HM13 PPP1R7 ATN1 NEIL2 EMCN PCMTD1 REEP1 FLT3 ZNF426 CWC25 DRC7 GPI PRDM2 MGAT4A SH3BP2 SAMHD1 CLEC11A FDX1 ARRDC4
ZC3H11A ITGA2 RIMS4 NEIL1 MMP17 IDH2 GFER AJM1 ZSCAN12 MEF2C COPZ2 CFAP100 CBX6 DGKH ARL10 MRPS33 PSMB4 KATNA1 EWSR1 PIN1 SYT4 CCDC117 PHB1 EFNA2 E2F1
BST2 VCPIP1 MED9 SLC16A2 NDUFB10 C1orf56 C4BPA EDC4 DCAF12 SMCR8 RSPO2 HLA-DRA RHOQ CHST7 POLH C14orf39 TRAPPC12 SUGT1 ASB6 GABRG2 CDC42 CASD1 LRRC10 IFT81 TAF1L
AXIN2 PLPP5 PML GLTP PPP5C ANXA3 MAP2K1 FAM171A1 NDNF PADI1 UBA3 B4GALT2 NPRL2 HNRNPU MED11 PPL CLNS1A PPP2CA MAP4K2 PIGA NDUFV1 HDAC6 TMEM97 KLK11 SACM1L
LINGO2 TECPR2 ZNF266 DYNC1I1 COMMD9 RNF44 THUMPD1 NECTIN2 RFFL GAK NOS1 SLC2A1 GPATCH4 UGT1A4 ASF1A GPM6B TCTN3 NDST1 FILIP1 PARP1 FABP5 SLC22A17 H7BYR5 EPN3 COX5A
VWA3B RAB7A SLC35F6 WASHC5 EPM2AIP1 ZNF749 TXNRD1 DNTTIP1 CRELD1 VPS26A DYNLL2 PCNT HNRNPUL2 NLN INPP4B ATP5F1A WDFY2 CUEDC1 NUDCD1 FAM20C HSDL1 UQCRH EIF1 CCDC90B SLC9A9
PTAR1 SNX14 SIRAL2 DEK ENKD1 CD47 HMGB1 NOP10 AR ATL2 RBFOX1 STAG1 VAPA MYOD1 WDR87 ZFHX3 AFF1 NXF1 PTPRU METAP1 PDGFRB SLC4A1AP TCEAL2 NXPH1 HAUS1
PTGES2 RTCB SAA4 CYP2D6 PSMD13 FBXO48 ZNF222 ADGRA2 ARID5B SPOCK3 KCNC3 HES1 ZNF654 GRIA1 RAD23B KCNF1 GRK4 GABBR1 DNASE1L1 ECM1 CDC25B CRABP1 FGF12 ZNF577 TMEM175
MRPL9 TCF12 BTBD8 RBM4B UBC RPE ILKAP NDUFA3 IFFO2 EPB41L2 SYAP1 RIGI B4GALNT3 CILK1 CASP9 PEBP1 MEAF6 SEMA3G GFRA1 ZNF322 DRD5 H2BC4 NDUFS6 BUB3 MRAS
TTC14 CAST MBOAT2 FPGS ZNF780B ATP1A3 SCAMP3 POU2F2 AKAP1 CDH5 NECAB1 PCK1 FAM114A2 PPP2R5E LATS2 PDGFRA GPR83 PLPP1 MT2A TRIM37 IGLON5 SLC35H1 GOLIM4 PTPRT ANAPC5
DCAF11 LYSET TTC1 SHANK2 ANKLE2 PRR18 MYBL1 ZDHHC4 TTC9 KRIT1 YRDC MXD4 ZFP14 PSG6 EEFSEC LRIG1 HBP1 OR56B4 MT-ND6 ZBTB18 ATP6AP1 KPNB1 PPCDC THSD7A TMEM119
DDX10 RANBP1 CACNA1E EDIL3 LINC01465 ECT2 TAGLN3 GSKIP SH3YL1 PRR14L SLC46A3 AP3B2 EFR3A DDX39B RBM27 PHB2 TPCN1 H3C11 SOX1 TEAD1 DCTN4 PDCD2 PRKAB1 SNX16 PPP4R2
GADD45B PER2 KIAA0513 MT-CO1 SSTR3 EML3 NPY1R CDC42SE2 PRDM13 SBDS GFM1 UBXN1 ALDH16A1 PYCR2 CREB3L3 SNX24 RALGPS2 RALBP1 ZYG11B EPB41L1 EGR1 ADCY7 CNKSR3 ZNF862 PPAT
TRIM44 SLC38A12 DYNC2H1 RFNG ZBP1 DMXL1 ZBTB6 TNKS CDH20 RBMXL3 SLC67A1 PAK5 SULT1A2 TPP2 DDI2 SAMD9 GGA3 RBFOX2 SLC14A1 KIF5B RAB21 ST13 FLG2 CCDC174 RHOU
PRPSAP1 BRSK2 PAK4 SYT17 CCNH RNF24 ATRNL1 INSL4 USF2 XTBD1 GSTK1 ZSWIM1 BEGAIN HUWE1 CCNI CELSR3 SCARF2 ID2 MTG2 SARDH RNPEP PRPF3 CLMN RNASEH2C GLS2
PDLIM5 UQCRQ BICRA SKIC3 BAIAP2L1 ATP6V1B1 STOM FSD1L SLC25A1 LYRM9 GDNF MSLNL CENPV FBN1 ITSN2 PDHB OGDH GM2A TAF1D PNP RAB3GAP2 TRAPPC5 ITGB5 RB1 FERD3L
CUL3 FAM27C IFT38 LIMCH1 HYDIN ASCC2 TRIM22 AFG3L2 ARRB2 SCG2 SNX22 CMPK2 ADAM9 GDI1 MX2 NDUFS3 CPNE3 CBR1 PSMD4 RPS27A RPP21 GNAT3 EIF3I RBM14 MEN1
KRT25 HECTD3 CARMIL1 GBP3 MRPL42 SIPA1 YIF1B AGPS RER1 NOAZFP KHDC4 IKBKE CREBL2 ARFRP1 KLB PIKFYVE JMY LYG1 CMKLR1 SLC35F1 PGAP4 AXL LRRFIP1 BCL7B PACSIN3
STS SAMD10 NAA50 SVOP ACTBL2 NPR2 TRPM2 SPECC1L APPL2 HTR5A KCNMB3 SLC6A9 KLHL4 FAM149A PLOD2 ZNF726 NLGN1 EIF4G1 SYT5 MUC16 AK4 FLYWCH1 ACP6 ENPP4 BIN2
PIPOX IFT122 EIF3E STXBP5 CEMIP GJC2 MFGE8 ALMS1 CALB1 HS3ST5 STK3 NEXMIF TNIP1 H2AC6 CFC1 CLMP HLA-C SLC35B1 KLHL8 KRABD5 PAGR1 BICD1 CHMP2B AOC3 BTBD6
PWP1 AIG1 MBNL3 KIF3C SH3BGRL2 STIP1 BSPRY NRAS DDX3X MICAL1 BTN3A2 MRC2 AVPI1 ADPGK PPP1R12B MACROD1 PDHA2 OSBP GSDME IER5 SLC27A2 FYRD1 PSMB6 ATP2B1 GALK2
NOPCHAP1 MOAP1 RFC1 RUSC2 TBC1D19 SLC75A1 ZNF479 VRK3 ZNF619 MRPL34 MBP TUBGCP6 ODF2L OTUD6B UBE2Q1 DUSP15 OAF OR13J1 RAVER2 ANKRD26 PPA2 SNAP23 NKRF MAEL ARG1
ZNF229 GTF3C3 MT1X PLPBP RPL10 ARL13B PSAP NACAD TMEM109 FAM219B PPP1R11 ZNF624 CMAS FAM241B PKM GNAZ KCNIP1 DSG1 ARFGAP1 SLC71A2 METTL23 GNAQ ALDH1L2 EPHB3 PIGC
DCXR RPS27L C2 ITM2C HSD17B7 IRX1 MTOR IGBP1 GBP2 RASSF4 CCDC88A LCP1 CHLSN GRAMD4 RRAGB PTGR3 ZFY ALDH7A1 PRDX5 ZNF44 DPYSL3 TJP3 RCN1 RBFA LRRC57
EEF1A1 PLS1 SRFBP1 DDC RDH13 JARID2 DICER1 NRIP1 LAIR1 GOLGA8G ANKRD27 IFNGR2 NDUFAF3 KIF2B PUM2 C6orf62 ATP6V0A2 MRPL35 MRPL50 VEZF1 RAB43 FCHO2 CRYBA2 CDC16 SATB2
OSBPL10 STON2 RAB40B GPER1 OSTF1 RBSN RPS28 FAM216A YARS2 EXOC7 RIMS1 HAPLN3 KANSL2 HIC2 PLEKHG4 DRD2 SMPD3 CMSS1 INTS3 RGPD4 PEG3 GSX1 MT-ATP6 MTUS1 FAM186B
POC5 KCNQ4 NOL6 SATB1 EVI5 SLC25A15 ACADM CD59 PLD2 ERCC2 RAMP1 MAPK3 F2 MRPS18B GDAP2 KALRN MTURN CREG1 CD99L2 BTBD9 SYT9 STX12 EIF2S3B TRIB1 HPX
LACC1 ME3 CXADR HMCN1 REV3L NISCH CIB1 TMED4 ZSCAN22 C1QTNF9 POLR2G WDR47 ZNF528 PYCR3 PRRC1 TMEM248 CNIH2 WRN LCE1D GSR LRP2 TIGAR TOR1AIP2 MIER3 NEUROG3
SET PSMD5 EXOC6B ZNF195 RBBP8 CPEB4 CCDC66 NDUFA12 TK2 ACOX2 RAB3IP NUDT3 PRRT1 DIMT1 TIGD3 PTEN HAND2 CSDE1 PFDN2 SPRED1 CAMKK1 CAMK1D MED12 MEAK7 SORT1
ABITRAM S100A13 ACACB SETD3 ATP8A1 PGM5 H3C15 GAREM2 TRIM4 CTH ENDOD1 SHISA5 COXFA4 MIER2 CNOT4 FAM89B CLPX TXN NELL2 STAT6 IFT80 OCIAD1 CDKL5 AAMP BCL11A
PRG3 TNRC6B FRAT2 CDHR5 EIF2AK2 TGM2 TTYH3 CEP350 ULK3 ZNF827 CD164 GMCL1 ATXN3 NIT2 MRI1 GPSM2 SRL KIAA1191 HLA-G LSM1 NIT1 USP25 SLC9A6 SEC24C APOD
SVIP ZNF233 PYHIN1 PIH1D1 EPS15L1 RFX3 IFT46 DCUN1D2 DDA1 PXYLP1 NUDT21 P2RY12 GNPAT ATP5MC3 MYLK2 DERL1 MIER1 JPT1 CMTR1 SLK GGACT DOP1B TMEM178A ITPA ZFP41
MAP3K15 SSR4 RAP1A COX7C HIGD2A TSSK4 CHST2 ATP1A4 SLC6A7 MYH3 CXCL12 MARCKSL1 TMCC2 DCBLD2 NRM SCARB2 NUCLEOLIN EPHX2 SOCS7 SMPD1 HEATR9 CALM3 ATOSB SIMC1 UFSP2
TXLNA GRIP1 RAD17 FN1 EMC9 SFXN2 TAC3 ME1 WBP4 PABPC1L2B BTF3 KCNQ5 NIF3L1 DUS1L AMN POMP ZNF583 DCAF5 DOC2B ZIK1 PTK2B SLC8A3 DRD1 BEST1 KATNAL1
SDHAF4 KRT18 ABCD4 ABHD8 KRT39 BRWD1 PRPF38A PRCC MCTS1 CBLN2 ZMYM6 SOX10 NFATC3 DDX3Y ZNF746 YIPF3 TM2D1 EPB41 SWAP70 FRZB SLC8A2 ZNF788P PLCL2 SCRN3 ZNF699
SLCO1A2 EIF4E SIX5 USP39 ARL11 ZSCAN21 RASA1 CIROZ DOCK4 SULT2B1 AIP KXD1 SIRT1 IGSF11 PLS3 SREBF2 HIF3A ZNF845 EMC10 GNG4 GNB2 FBXL4 ABHD3 NDUFV3 CRYZL1
IRF3 PRKACG MAGI1 SHMT1 RAB34 ZDHHC2 FYN MAP1B TOGARAM1 ZNF711 ILF3 EPHX4 FEZ1 WDR43 THNSL1 PCOLCE2 C2CD4C WIPI1 CEACAM4 LOC100286914 ANAPC4 CD109 ENTPD4 ISLR DENR
KCTD12 ACIN1 CCDC25 PPP1R2 TBKBP1 ZNF626 CACNA1D POLR1C ARPC2 RAF1 SFT2D3 SHISA4 GPR137 NLK SCAF8 MMP16 PGPEP1 FNIP2 TIMM10 JAK2 NEK6 DUSP12 PDE2A ACSF3 TUT7
TAPBPL HOOK1 FIGN SDHAF2 ABCB8 KLHL35 COL6A6 PACS1 UBAP1 ZC2HC1A GFRA4 MLST8 RNASEH1 OSBPL3 PLEKHH2 CCPG1 SS18L2 LGALS3BP ZNF8 LYPD3 DNAAF2 MED28 SYT14 MECP2 SLC35E1
MPP2 CYB5D1 SIDT2 AMT ZNF586 PLEKHO2 HIKESHI LDLRAP1 OPRL1 SASH1 C1orf105 SMIM5 TUBB PHYHD1 RAB14 ROGDI UBXN10 MYO3B ATP8B2 EVC USP22 NECAB3 ZNF585A PDXP TJAP1
MAD1L1 SREK1 PLP1 MEIS2 ARL6IP1 HERC2 ZNF28 PHF8 IFRD1 ANXA8L1 CPSF4 TNPO3 GPX1 ARMC8 CGN CPNE8 HEXA CCT7 MTMR3 DYNLT2B ZBTB3 AAMDC UGP2 ZNF197 UBE2O
CLEC16A SLC9B2 ZFR TRHDE CARS2 MSH2 LUZP1 DGKI TMEM14B ZNF543 LIX1 GNB5 XRCC5 DBR1 B3GAT1 VEGFB MAPK8 CSMD1 RPS27 ETFA ZNF439 CTSH DDN FLACC1 DENND4B
LRP6 CCDC110 TTC5 ZNF175 RRM2B TERT TMEM139 RWDD2B TCN2 RCC1 CDKN2AIP ALG2 ACAD8 ATP2B2 DNAJB4 ARHGAP27 STARD3NL NAPG RAE1 PIK3R1 CNOT12 FCSK LMAN2 ZNFX1 REV1
RRAS SRP54 OR10G7 PSKH1 CA2 C1orf167 SETDB1 FAM228B TLR7 HNRNPC ZNF652 RPS23 LRRC8B DDX17 HSPA9 NAGA RHOT2 ZNF257 SIDT1 THOP1 KRT32 TMEM68 PFDN6 FANCL GFRA2
NR2C2AP TMEM184C CD9 HCLS1 ROBO2 LYAR GLIS2 PHF2 MTG1 ICOSLG TUBA4A CHD1 H2BC26 CTSZ RANBP6 RC3H1 CD53 ANPEP SPECC1 CMPK1 CAV1 OR5I1 GRPR SNTG2 MAPK9
FBXL16 CHL1 CCDC138 NCKIPSD HEPACAM2 NAA60 BAIAP2 RPRD1A NCBP1 KDM3B TMEM25 PSMD7 CALD1 SDR39U1 MSTO1 SKP2 ZNF492 HOMER2 ACAP2 CA7 OTUD7B KCNS2 CYP46A1 PHF1 PPTC7
LRRC41 BAK1 DGLUCY P2RX7 IAH1 SH3RF1 KRTAP15-1 WDPCP KRT24 RINT1 ZNF576 MT3 ZNF609 C7orf25 ZNF502 RTN4IP1 F8WDT6 RPL15 ADCYAP1 DDX41 ANKRD13C ZNF397 SOX13 LCN8 MICAL3
TMLHE RABEP1 COX18 RASSF8 MID1 CIRSR ENHO ASL CALCOCO2 IL6 LRCH2 KRT74 ZNF24 TM9SF4 GTF2H1 NBEAL1 CAPN8 KAZN DIP2A NUP98 LSM3 SPR ST3GAL5 TRPC3 TUBA3D
ZNF765 CD302 ZFHX4 HSF2 CUL9 MVP BCCIP RAPGEF2 TLCD3A PREPL IDS GRSF1 RASAL1 MCTP1 CPS1 GATA2 WDR19 RUFY1 IGF2R AP4B1 CGB2 KIF20B TIMM8B HOMER1 RALY
MRPL57 SNX21 GPSM1 BCR GALE RPL18 PREX1 GRB2 ABL1 ECPAS KLF3 LURAP1 GNL3 RIMS3 CPB1 OTUD7A ARHGEF1 ADARB2 TIMP4 USP49 ZNF493 MIB1 MAGOHB RANBP9 TAC1
MAPK14 ARHGAP17 EIF2B3 ARHGDIB NAV2 NUP88 GSTM3 PAXIP1 GPR26 SND1 TPD52L1 FKBP5 ZDHHC20 CRIPT PI16 CDK5R2 GSK3A DNAAF10 FAM120A RFPL1 ACSS2 FBXL15 RASSF2 CDC40 ABCA5
VIPAS39 MTA2 DBT VMP1 LRRC4C TRAPPC1 PRICKLE1 TCAF1 SLC12A7 SLC26A10P SRD5A3 CUBN ARNT RBM8A SMYD4 NPY CADM3 TBC1D13 ACKR2 CD274 ZNF724 MTCL2 PLCD3 ZNF554 ZBTB45
MOS TRAM1 TRIM69 RAB33B GADD45GIP1 WDR1 PRPS1 YWHAH-AS1 PRAM1 RASL10B SLC25A29 MBNL2 PIK3C3 CBLN1 ZNF568 CFAP52 CNNM3 SETBP1 ETV5 YY2 ZNF680 ZNF300 ZNF709P SLC25A41 ADAM28
LIMK2 AKAP3 HOMER3 FTSJ1 KRT86 PRKAA2 QPCTL ARID1B AKT2 VPS35L PSMA3 PLEKHB2 NSD2 ARHGEF10 LIPE RNH1 COPS4 CNTN6 HRNR MT-ND3 DENND3 B4GALT6 MICU1 CASTOR3P MAST4
HOXA7 ZNF800 TMEM196 C12orf56 DDHD2 SLC25A4 MMP24 KBTBD3 ZNF148 AGT FBXO31 CCNDBP1 GHDC C12orf43 FBXO43 SMARCE1 LGALS9 NDUFB11 GFI1 ARR3 MTFR1L IL6ST RNASEL MYNN TBC1D22A
RBM17 JDP2 TMEM35B TGIF2 UBA6 DPY30 TATDN3 TGFB3 FABP4 KRT38 MARCHF5 SGTB PRKACB KLK6 USP6NL PGM2 RYBP LMTK1 TSN FBXW9 TPSD1 OR2AE1 IFT70B NEB SLC25A37
DNAH2 PGLS WDR11 PCLO SLC2A3 GABRA4 SHLD2 ZNF263 RB1CC1 INTS11 GNG11 F3 INPP5K LRRN4 GPN2 SFPQ KLF8 CAMK2N1 CASS4 KCNJ11 UQCC6 JPH4 ASNS RTF1 VPS28
ZNF518B MOXD1 KRT31 GNPTG ZNF616 METTL16 ABAT CNPY2 IGF1R HS1BP3 RAB3C TFAP2A SEC11C C2orf42 COL4A2 PDK4 CNDP2 TRMT13 VPS51 ZNF318 ACAD9 DLGAP5 DCTN6 SEMA3A IMPDH2
